Organism: Drosophila melanogaster
Source: Alliance of Genome Resources curated wild-type expression

Genes expressed here (2):
- Cdk5alpha (Cdk5 activator-like protein): (embryonic stage 17, RNA in situ) PMID:17368005
- lab (labial): (embryonic stage 14, immunohistochemistry) PMID:2566560; (embryonic stage 13, immunohistochemistry) PMID:2566560

Further genes annotated to more specific terms (203):
Klp64D Rh3 CG9338 slow amon dila Ret santa-maria janA CG15097 Or74a CAP Rab14 ppk11 CG9717 scrib lilli bero ppk13 Ilk Rab23 l(2)gl alpha-Spec sna Sans
y Dll eyg Eh Or63a Fas2 CG9391 Doc3 brwl ninaG Rab6 Rh5 tgo pinta Sdc Ir7e Rab9 oc knrl Rab39 Gr28b RabX1 Rh4 nub Rab30
Or30a Eaat2 Ipp Hs3st-A Rab1 Arr1 yellow-b trpl Pph13 ato vn rho Rab19 sr Delta lncRNA:sphinx dpp futsch ImpL2 dimm Or85c fend puc Obp56e Octbeta3R
Ir11a Gbeta76C so Ir76b pdm2 Ir94h Phm ey Gr2a ppk19 spas Sap47 CG18135 betaTub60D fd59A Ir7g Rab3 Dgk Gr28a ppk28 nudC Rab27 ct anox Ir25a
Doc1 IFT46 pros boly shg Doc2 Rab8 sgl Nach Rab2 Ir94e CG3625 dsx-c73A CG12869 Itpr Fas1 rtp Or42a sens Octbeta1R out ds sd Rab21 tau
ninaE bbg Xport-B Con sano Ir100a Culd Xport-A Gr21a robo1 Rab26 inaD Ir7b Snoo st ninaA nompC Rfx Gr32a Rab11 Rab18 alpha-Man-Ia ninaB Or49a Rab7
Rab10 TrpA1 RabX4 Ir60c nw CG15118 Tmx3 CG14591 CG15544 CG1572 Optix ppk6 Sgsh Rsph3 RabX6 CG14186 Kap3 rdgA Kr Rab4 rdgC Ama Desi Mab66B2 Rab5
Rab35 Phk-3 Gdi ppk10 Poxn inaC Rh6 sNPF twi dysf gl peb Ir56c twit salm tx CG14968 Obp56h toe betaTub56D Ir7d cora Gr66a chp sNPF-R
Obp56a Rab32 Galphaq

Structure: larval sense organ
Any sense organ of the larva.
Identifier: FBbt:00002639
Synonyms: embryonic/larval sense organ
Parent terms: is a sense organ; part of larva
Child terms with annotated genes: prothoracic dorsal triscolopidial chordotonal organ dch3 (1); mesothoracic dorsal triscolopidial chordotonal organ dch3 (2); metathoracic dorsal triscolopidial chordotonal organ dch3 (2); abdominal lateral monoscolopidial chordotonal organ lch1 (1); abdominal lateral pentascolopidial chordotonal organ lch5 (24); abdominal 8 lateral chordotonal organ lch3 (1); abdominal 9 lateral chordotonal organ lch3/1 (1); larval sensillum (125); embryonic/larval head sense organ (166)
